Organism: Mus musculus
Source: miEAA, GO Annotations indirect mature

microRNAs (12):
- mmu-let-7b-5p
- mmu-miR-124-3p
- mmu-miR-139-5p
- mmu-miR-181a-5p
- mmu-miR-181b-5p
- mmu-miR-181c-5p
- mmu-miR-181d-5p
- mmu-miR-1912-3p
- mmu-miR-19b-3p
- mmu-miR-26a-5p
- mmu-miR-377-3p
- mmu-miR-5135

microRNA set: intraciliary transport particle A binding (GO:0120160)
